GO term: arachidonate-CoA ligase activity
Species: Xenopus laevis
Database: Gene Ontology annotations
Description: Catalysis of the reaction: arachidonate + ATP + CoA = AMP + arachidonoyl-CoA + diphosphate + H+.
Identifier: GO:0047676
Parent terms: is a long-chain fatty acid-CoA ligase activity
Aspect: molecular function
Evidence codes: IEA electronic annotation; ISS sequence or structural similarity

Genes annotated directly (1):
- acsbg2.L (acyl-CoA synthetase bubblegum family member 2 L homeolog): enables, IEA; ISS

Genes annotated directly: enables, IEA (7):
- acsbg2.S (acyl-CoA synthetase bubblegum family member 2 S homeolog)
- acsl1.L (acyl-CoA synthetase long chain family member 1 protein L homeolog)
- acsl1.S (acyl-CoA synthetase long chain family member 1 protein S homeolog)
- acsl5.L (acyl-CoA synthetase long chain family member 5 L homeolog)
- acsl6.L (acyl-CoA synthetase long chain family member 6 L homeolog)
- slc27a4.L (solute carrier family 27 member 4 L homeolog)
- slc27a4.S (solute carrier family 27 member 4 S homeolog)
